# GO0004303 estradiol 17 beta dehydrogenase activity

Organism: Homo sapiens
Source: miEAA, miRWalk GO mature

microRNAs (13):
- hsa-miR-877-3p
- hsa-miR-26b-5p
- hsa-miR-155-5p
- hsa-miR-34a-5p
- hsa-miR-320a-3p
- hsa-miR-191-5p
- hsa-miR-874-3p
- hsa-miR-92a-3p
- hsa-miR-16-5p
- hsa-miR-124-3p
- hsa-miR-196b-5p
- hsa-miR-335-5p
- hsa-miR-1-3p
